fibrillar center
Bos taurus, Gene Ontology annotations

A structure found most metazoan nucleoli, but not usually found in lower eukaryotes; surrounded by the dense fibrillar component; the zone of transcription from multiple copies of the pre-rRNA genes is in the border region between these two structures.

Identifier: GO:0001650
Synonyms: fibrillar centre
Parent terms: is a cellular anatomical structure; part of nucleolus
Aspect: cellular component
Evidence codes: IEA electronic annotation; ISS sequence or structural similarity

Genes annotated directly (1):
- UTP15 (UTP15 small subunit processome component): located in, ISS; IEA

Genes annotated directly: located in, IEA (65):
- AKNA (AT-hook transcription factor)
- ATF6 (activating transcription factor 6)
- BNC2 (basonuclin zinc finger protein 2)
- CAMK4 (calcium/calmodulin dependent protein kinase IV)
- CNTNAP5 (contactin associated protein family member 5)
- COIL (coilin)
- CSNK2B (casein kinase 2 beta)
- DCAF1 (DDB1 and CUL4 associated factor 1)
- DEAF1 (DEAF1 transcription factor)
- EIF3L (eukaryotic translation initiation factor 3 subunit L)
- EN2 (engrailed homeobox 2)
- F1MNS7
- FKBP6 (FKBP prolyl isomerase family member 6 (inactive))
- FOXJ2 (forkhead box J2)
- GAR1 (GAR1 ribonucleoprotein)
- GTF3C3 (general transcription factor IIIC subunit 3)
- HEATR1 (HEAT repeat containing 1)
- HOXB5 (homeobox B5)
- INO80C (INO80 complex subunit C)
- IP6K2 (inositol hexakisphosphate kinase 2)
- KDM4A (lysine demethylase 4A)
- KLF6 (KLF transcription factor 6)
- KMT5B (lysine methyltransferase 5B)
- LEO1 (LEO1 homolog, Paf1/RNA polymerase II complex component)
- METTL5 (methyltransferase 5, N6-adenosine)
- MUS81 (MUS81 structure-specific endonuclease subunit)
- NFIC (nuclear factor I C)
- NFKBIE (NFKB inhibitor epsilon)
- NOLC1 (nucleolar and coiled-body phosphoprotein 1)
- NOP53 (NOP53 ribosome biogenesis factor)
- NOP56 (NOP56 ribonucleoprotein)
- NOP58 (NOP58 ribonucleoprotein)
- NUAK1 (NUAK family kinase 1)
- ORC6 (origin recognition complex subunit 6)
- PAF1 (PAF1 homolog, Paf1/RNA polymerase II complex component)
- PLRG1 (pleiotropic regulator 1)
- POLR1A (RNA polymerase I subunit A)
- POLR1C (RNA polymerase I and III subunit C)
- POLR1G (RNA polymerase I subunit G)
- POLR1H (RNA polymerase I subunit H)
- POLR2K (RNA polymerase II, I and III subunit K)
- RAE1 (ribonucleic acid export 1)
- RGS22 (regulator of G protein signaling 22)
- RNMT (RNA guanine-7 methyltransferase)
- SAP30L (SAP30 like)
- SMAD7 (SMAD family member 7)
- SMARCA4 (SWI/SNF related, matrix associated, actin dependent regulator of chromatin, subfamily a, member 4)
- SMARCA5 (SWI/SNF related, matrix associated, actin dependent regulator of chromatin, subfamily a, member 5)
- SMARCB1 (SWI/SNF related, matrix associated, actin dependent regulator of chromatin, subfamily b, member 1)
- STAG2 (STAG2 cohesin complex component)
- STOX1 (storkhead box 1)
- TAF1C (TATA-box binding protein associated factor, RNA polymerase I subunit C)
- TAF4B (TATA-box binding protein associated factor 4b)
- TCOF1 (treacle ribosome biogenesis factor 1)
- TIAM2 (TIAM Rac1 associated GEF 2)
- TOP1 (DNA topoisomerase I)
- TRIM41 (tripartite motif containing 41)
- TTF1 (transcription termination factor 1)
- URB1 (URB1 ribosome biogenesis homolog)
- UTP4 (UTP4 small subunit processome component)
- WDR33 (WD repeat domain 33)
- WDR43 (WD repeat domain 43)
- YY1 (YY1 transcription factor)
- ZNF174 (zinc finger protein 174)
- ZNF385B (zinc finger protein 385B)
